# NFIA-related disorder

Organism: Mus musculus
Source: Alliance of Genome Resources disease annotations
Evidence codes: IEA electronic annotation

A syndrome that has material basis in heterozygous mutation in the NFIA gene on chromosome 1p31 and that is characterized by macrocephaly, seizures, developmental delay, dysmorphic features, ventriculomegaly, and hypotonia.

Associated genes (1):
- Nfia (nuclear factor I/A): implicated via orthology, IEA based on NFIA (Hsa)

Identifier: DOID:0060409
Synonyms: brain malformations with or without urinary tract defects; BRMUTD; NFIA-RELATED CONDITION
Parent terms: is a autosomal dominant disease; is a chromosomal deletion syndrome; is a Nervous System Malformations; is a Urinary Tract Abnormalities
